Organism: Homo sapiens
Source: Harmonizome dataset COSMIC Cell Line Gene Mutation Profiles
Set type: cell line
Association: gene-cell line associations by mutation of gene in cell line
Measurement: gene mutation by data aggregation

Genes (225):
ABCB11 ABCG8 ABHD16B ABLIM3 ACOX3 ADAM23 ADGRG6 AEBP1 AHNAK AHNAK2 ALDH5A1 ALPG ANKFN1 ANKRD36 ANKRD42 ANKRD52 AP1B1 AP5Z1 ARHGAP11B ARHGEF2 ARMCX2 ASTN1 B3GNT4 BIRC7 C2CD2
C2CD3 CABLES2 CACNA1A CADPS2 CAPN14 CARD11 CARD16 CASS4 CATSPERB CCDC106 CCDC39 CCDC87 CD180 CDH19 CDH4 CENPF CFAP97 CHD2 CLTCL1 COL19A1 COP1 CRB1 CRNN CTBP2 CXADR
CXCR2 CYP11B1 DAPK2 DCHS2 DCP1A DENND2C DENND4A DEPDC4 DHRS2 DHX32 DNAH17 DNAH5 DNAH6 DNAH7 EEFSEC FAM86B2 FAT3 FBXL17 FBXO15 FCER1A FGD3 FOXA3 FOXK1 FREM2 FREM3
FSTL5 GNE GPR137C GPR158 GPR55 GTF2H3 H1-2 HARBI1 HDLBP HERC1 HIBADH HIF1A HIPK2 HLA-C HOXA9 IGSF1 IL1A IMP4 IP6K2 IRS1 JAKMIP3 JARID2 KCNK10 KCNK9 KCNQ3
KIR2DL1 KIR2DL3 KLHL18 KLHL26 KMT2C KRT6B KRT82 KRTAP12-3 LAD1 LAMA3 LARGE1 LCT LETM2 LNPEP LRRC25 LRRC39 MACC1 MACF1 MBTPS1 MFSD11 MIA3 MMP11 MMS19 MPHOSPH10 MPO
MTTP MVP MYH14 MYO1C MYO5B MYO7A NARS2 NAV2 NCK2 NEB NFE2L1 NRP2 NSD2 NSMAF NUP62 OAS3 OR10Q1 OR2W1 OR52N2 OR5AU1 OR6C76 OR7G1 ORAI3 OSBPL11 OSBPL8
PCDH15 PEG3 PIAS4 PITPNM1 PITPNM2 PLCXD3 PPIP5K2 PPP6R1 PRB3 PRRC2A PTPRN PTPRS RBM47 REG3G RLIM ROBO2 RPUSD4 RYR1 SCAF4 SCUBE3 SDHAF2 SERPINB4 SHOX2 SLC17A3 SLC22A16
SLC29A4 SLC38A12 SLC6A19 SMARCAL1 SORL1 SPTBN1 SRSF4 SSX7 STOML2 SURF1 SV2B SYTL3 TADA3 TECPR2 TES TFPT TIMCC TINAG TMC2 TMCO2 TNXB TOM1 TOMM70 TP53 TPRN
TPST2 TRAPPC8 TRRAP TSHZ1 TTN UBFD1 UBR1 UNCX VCAN VPS29 VPS50 ZFYVE26 ZFYVE9 ZIM2 ZNF280B ZNF436 ZNF462 ZNF483 ZNF536 ZNF649 ZNF729 ZNF736 ZNF786 ZNF90 ZXDA

Gene list: PC-3
